# floor plate development (GO:0033504)

Organism: Homo sapiens
Source: miEAA, GO Annotations indirect mature

microRNAs (23):
- hsa-miR-1237-3p
- hsa-miR-1248
- hsa-miR-17-5p
- hsa-miR-192-5p
- hsa-miR-20a-5p
- hsa-miR-215-5p
- hsa-miR-24-3p
- hsa-miR-26b-5p
- hsa-miR-3121-3p
- hsa-miR-3163
- hsa-miR-3178
- hsa-miR-383-3p
- hsa-miR-4266
- hsa-miR-4284
- hsa-miR-4446-5p
- hsa-miR-4486
- hsa-miR-4695-5p
- hsa-miR-4779
- hsa-miR-5693
- hsa-miR-651-5p
- hsa-miR-6868-3p
- hsa-miR-7977
- hsa-miR-95-5p
